AOC2 (Homo sapiens): relations recorded in curated interaction databases

AOC2 interacts with AOC3 (IntAct/BioGRID) [PMID 28514442, 33961781]; APP (BioGRID) [PMID 21832049]; AQP6 (IntAct/BioGRID) [PMID 32296183]; CCDC144BP (BioGRID) [PMID 33961781]; ERGIC3 (IntAct/BioGRID) [PMID 32296183]; GOLGA5 (IntAct/BioGRID) [PMID 28514442, 33961781]; HNRNPH1 (BioGRID) [PMID 26760575]; LEMD3 (IntAct/BioGRID) [PMID 28514442, 33961781]; MOV10 (BioGRID) [PMID 22658674]; RIGI (BioGRID) [PMID 32513696]; SHMT2 (BioGRID) [PMID 22658674]; SMURF2 (BioGRID) [PMID 33961781]; TOP3B (BioGRID) [PMID 35748872]; UBE3A (BioGRID) [PMID 25416956]; YIF1A (BioGRID) [PMID 33961781].